# ZNF274

Organism: Homo sapiens
Source: Harmonizome dataset Pathway Commons Protein-Protein Interactions
Set type: interacting protein
Association: protein-protein associations from low-throughput or high-throughput protein-protein interaction data
Measurement: association by data aggregation

zinc finger protein 274. This gene encodes a zinc finger protein containing five C2H2-type zinc finger domains, one or two Kruppel-associated box A (KRAB A) domains, and a leucine-rich domain. The encoded protein has been suggested to be a transcriptional repressor. It localizes predominantly to the nucleolus. Alternatively spliced transcript variants encoding different isoforms exist. These variants utilize alternative polyadenylation signals. [provided by RefSeq, Jul 2008] (NCBI Entrez Gene Database, 10782)

Genes (99):
ACTL6A, ADAM17, ADNP, AHDC1, APH1A, APH1B, AURKB, BCL7A, CBX1, CBX3, CBX5, CDCA8, CHAF1A, CHAF1B, CHAMP1, DSN1, EHMT1, EHMT2, GRB2, INCENP, IPO8, KPNA2, KPNA3, KPNA4, LRIF1,
MAP7D3, MAPK10, MAPK8, MAPK9, MAU2, MAX, MIS12, MYC, NARF, NCSTN, NGFR, NIPBL, NSL1, PMF1, POGZ, PPP2CA, PPP2CB, PPP2R5A, PPP2R5E, PRR14, PSEN1, PSENEN, RBBP4, RBBP7, RLF,
RPL26, RPL26L1, RPL5, SCAI, SENP7, SETDB1, SGO1, SMARCA2, SMARCA4, SUV39H1, SUV39H2, SUZ12, TIMM50, TP53, TRIM28, WIZ, ZFP1, ZFP82, ZMYM3, ZNF10, ZNF195, ZNF227, ZNF264, ZNF280D, ZNF302,
ZNF324, ZNF324B, ZNF45, ZNF460, ZNF462, ZNF483, ZNF518A, ZNF552, ZNF566, ZNF568, ZNF569, ZNF585A, ZNF585B, ZNF620, ZNF625, ZNF649, ZNF688, ZNF689, ZNF724, ZNF747, ZNF764, ZNF773, ZNF8, ZNF829

Link: http://www.ncbi.nlm.nih.gov/gene/10782
